# mRNA 3'-UTR binding (GO:0003730)

Organism: Rattus norvegicus
Source: miEAA, GO Annotations mature

microRNAs (5):
rno-miR-101a-3p rno-miR-140-5p rno-miR-27a-3p rno-miR-27b-3p rno-miR-30d-5p
